Set: Alcoholism
Species: Homo sapiens
Database: Enrichr library PheWeb 2019
Set type: genes mapped to variants associated with a trait
Resource: http://pheweb.sph.umich.edu/

Genes (20):
- RPS29 (ribosomal protein S29)
- ZBTB40 (zinc finger and BTB domain containing 40)
- EFCAB8 (EF-hand calcium binding domain 8)
- SALL3 (spalt like transcription factor 3)
- CRIM1 (cysteine rich transmembrane BMP regulator 1)
- CD82 (CD82 molecule)
- SLC19A3 (solute carrier family 19 member 3)
- PTCHD1 (patched domain containing 1)
- NTRK3 (neurotrophic receptor tyrosine kinase 3)
- VDAC1 (voltage dependent anion channel 1)
- PTAFR (platelet activating factor receptor)
- SEMA6C (semaphorin 6C)
- OCA2 (OCA2 melanosomal transmembrane protein)
- IL1RAPL1 (interleukin 1 receptor accessory protein like 1)
- TYRP1 (tyrosinase related protein 1)
- PCED1B (PC-esterase domain containing 1B)
- ZNF787 (zinc finger protein 787)
- ETS1 (ETS proto-oncogene 1, transcription factor)
- WASHC2A (WASH complex subunit 2A)
- TENM3 (teneurin transmembrane protein 3)
